Phenotype: sensitive to potassium chloride and sodium dodecyl sulfate (part 3 of 4)
Species: Schizosaccharomyces pombe
Database: PomBase single-locus phenotype annotations
Description: A phenotype observed in the vegetative growth phase of the life cycle in which cells show increased sensitivity to a combination of potassium chloride and sodium dodecyl sulfate. Cells stop growing (and may die) at concentrations of potassium chloride and sodium dodecyl sulfate that allow wild type cells to grow.
Identifier: FYPO:0007924
Parent terms: is a increased sensitivity to chemical during vegetative growth

Genes whose perturbation gives this phenotype, continued:
- trm9: trm9delta (deletion, cell growth assay) PMID:37787768
- ltv1: ltv1delta (deletion, cell growth assay) PMID:37787768
- ntu1: ntu1delta (deletion, cell growth assay) PMID:37787768
- dhc1: dhc1delta (deletion, cell growth assay) PMID:37787768
- SPOM_SPBC1289.14 (adducin): SPBC1289.14delta (deletion, cell growth assay) PMID:37787768
- SPOM_SPBC651.04: SPBC651.04delta (deletion, cell growth assay) PMID:37787768
- zhf1: zhf1delta (deletion, cell growth assay) PMID:37787768
- cdt2: cdt2delta (deletion, cell growth assay) PMID:37787768
- ogm4 (ER membrane O-mannosyltransferase Ogm4): ogm4delta (deletion, cell growth assay) PMID:37787768
- fas1: fas1delta (deletion, cell growth assay) PMID:37787768
- SPOM_SPAC11D3.01C: SPAC11D3.01cdelta (deletion, cell growth assay) PMID:37787768
- tit1: tit1delta (deletion, cell growth assay) PMID:37787768
- rho2: rho2delta (deletion, cell growth assay) PMID:34984977; rho2delta (deletion, cell growth assay) PMID:37787768
- yta12: yta12delta (deletion, cell growth assay) PMID:37787768
- nat2: nat2delta (deletion, cell growth assay) PMID:37787768
- dnm1: dnm1delta (deletion, cell growth assay) PMID:37787768
- cyc1: cyc1delta (deletion, cell growth assay) PMID:37787768
- mid2: mid2delta (deletion, cell growth assay) PMID:37787768
- kti12 (elongator complex-associated protein Kti2): kti12delta (deletion, cell growth assay) PMID:37787768
- slm9: slm9delta (deletion, cell growth assay) PMID:37787768
- apn2: apn2delta (deletion, cell growth assay) PMID:37787768
- aps3: aps3delta (deletion, cell growth assay) PMID:37787768
- elg1: elg1delta (deletion, cell growth assay) PMID:37787768
- bqt2: bqt2delta (deletion, cell growth assay) PMID:37787768
- atg9: atg9delta (deletion, cell growth assay) PMID:37787768
- cys11: cys11delta (deletion, cell growth assay) PMID:37787768
- msh6: msh6delta (deletion, cell growth assay) PMID:37787768
- ppa2: ppa2delta (deletion, cell growth assay) PMID:37787768
- acp2 (F-actin-capping protein beta subunit acp2): acp2delta (deletion, cell growth assay) PMID:37787768
- ilv3: ilv3delta (deletion, cell growth assay) PMID:37787768
- cph1 (Clr6 histone deacetylase-associated PHD protein-1 Cph1): cph1delta (deletion, cell growth assay) PMID:37787768
- vps26: vps26delta (deletion, cell growth assay) PMID:37787768
- gcn5: gcn5delta (deletion, cell growth assay) PMID:37787768
- eme1: eme1delta (deletion, cell growth assay) PMID:37787768
- hse1 (ESCRT-0 subunit protein HSE1): hse1delta (deletion, cell growth assay) PMID:37787768
- SPOM_SPCC63.06: wdr89delta (deletion, cell growth assay) PMID:34984977; wdr89delta (deletion, cell growth assay) PMID:37787768
- yox1: yox1delta (deletion, cell growth assay) PMID:37787768
- nfs1: nfs1delta (deletion, cell growth assay) PMID:37787768
- fsv1: fsv1delta (deletion, cell growth assay) PMID:37787768
- msh1 (mismatch repair ATPase msh1): msh1delta (deletion, cell growth assay) PMID:37787768
- btf3: btf3delta (deletion, cell growth assay) PMID:37787768
- rpp202: rpp202delta (deletion, cell growth assay) PMID:37787768
- tcg1: tcg1delta (deletion, cell growth assay) PMID:37787768
- ryh1: ryh1delta (deletion, cell growth assay) PMID:37787768
- csi1: csi1delta (deletion, cell growth assay) PMID:37787768
- rok1: rok1delta (deletion, cell growth assay) PMID:37787768
- SPOM_SPAC24H6.08 (uncharacterized protein): SPAC24H6.08delta (deletion, cell growth assay) PMID:37787768
- csr102: csr102delta (deletion, cell growth assay) PMID:37787768
- swi2: swi2delta (deletion, cell growth assay) PMID:37787768
- rdl1: rdl1delta (deletion, cell growth assay) PMID:37787768
- clg1: clg1delta (deletion, cell growth assay) PMID:34984977; clg1delta (deletion, cell growth assay) PMID:37787768
- rtr1: rtr1delta (deletion, cell growth assay) PMID:37787768
- gyp1: gyp1delta (deletion, cell growth assay) PMID:37787768
- pep7: pep7delta (deletion, cell growth assay) PMID:37787768
- pos5: pos5delta (deletion, cell growth assay) PMID:37787768
- srm1: srm1delta (deletion, cell growth assay) PMID:37787768
- tea2: tea2delta (deletion, cell growth assay) PMID:37787768
- otg3: otg3delta (deletion, cell growth assay) PMID:37787768
- trx1: trx1delta (deletion, cell growth assay) PMID:37787768
- pxr1: pxr1delta (deletion, cell growth assay) PMID:37787768
- gpt1: gpt1delta (deletion, cell growth assay) PMID:37787768
- mug97: mug97delta (deletion, cell growth assay) PMID:37787768
- bgl2: bgl2delta (deletion, cell growth assay) PMID:37787768
- mug86 (acetate transmembrane transporter): mug86delta (deletion, cell growth assay) PMID:37787768
- ebp1 (protein Ebp1): ebp1delta (deletion, cell growth assay) PMID:37787768
- mpr1: mpr1delta (deletion, cell growth assay) PMID:37787768
- SPOM_SPBC20F10.02C: SPBC20F10.02cdelta (deletion, cell growth assay) PMID:37787768
- gos1: gos1delta (deletion, cell growth assay) PMID:37787768
- sua1: sua1delta (deletion, cell growth assay) PMID:37787768
- pom2: pom2delta (deletion, cell growth assay) PMID:37787768
- ins1 (INSIG domain protein): ins1delta (deletion, cell growth assay) PMID:37787768
- gpd1: gpd1delta (deletion, cell growth assay) PMID:34984977; gpd1delta (deletion, cell viability assay) PMID:34984977; gpd1delta (deletion, cell growth assay) PMID:37787768
- SPOM_SPCC1494.08C: SPCC1494.08cdelta (deletion, cell growth assay) PMID:34984977; SPCC1494.08cdelta (deletion, cell viability assay) PMID:34984977
- gid1: gid1delta (deletion, cell growth assay) PMID:37787768
- saf4: saf4delta (deletion, cell growth assay) PMID:37787768
- rpl29: rpl29delta (deletion, cell growth assay) PMID:37787768
- SPOM_SPAC1805.14: SPAC1805.14delta (deletion, cell growth assay) PMID:37787768
- raf1: raf1delta (deletion, cell growth assay) PMID:37787768
- SPOM_SPBC776.06C: SPBC776.06cdelta (deletion, cell growth assay) PMID:37787768
- sst2: sst2delta (deletion, cell growth assay) PMID:37787768
- rbd2: rbd2delta (deletion, cell growth assay) PMID:37787768
- etr1: etr1delta (deletion, cell growth assay) PMID:37787768
- naa35: naa35delta (deletion, cell growth assay) PMID:37787768
- coq4: coq4delta (deletion, cell growth assay) PMID:37787768
- emr1: emr1delta (deletion, cell growth assay) PMID:37787768
- rnh1: rnh1delta (deletion, cell growth assay) PMID:37787768
- rpl1601: rpl1601delta (deletion, cell growth assay) PMID:37787768
- SPOM_SPAC1071.09C: djc9delta (deletion, cell growth assay) PMID:37787768
- pnc1: pnc1delta (deletion, cell growth assay) PMID:37787768
- ypa1: ypa1delta (deletion, cell growth assay) PMID:37787768
- aut12: mon1delta (deletion, cell growth assay) PMID:34984977; mon1delta (deletion, cell growth assay) PMID:37787768
- ctr4 (Cu(2+) transporter complex subunit Ctr4): ctr4delta (deletion, cell growth assay) PMID:37787768
- pan2: pan2delta (deletion, cell growth assay) PMID:37787768
- scs7: scs7delta (deletion, cell growth assay) PMID:37787768
- SPOM_SPCC191.03C: SPCC191.03cdelta (deletion, cell growth assay) PMID:37787768
- sds23: sds23delta (deletion, cell growth assay) PMID:37787768
- mrpl50: mrpl50delta (deletion, cell growth assay) PMID:37787768
- coq7: coq7delta (deletion, cell growth assay) PMID:37787768
- res2: res2delta (deletion, cell growth assay) PMID:37787768
- pha2 (prephenate dehydratase Pha2): pha2delta (deletion, cell growth assay) PMID:37787768
- SPOM_SPBC19C7.04C: gsr1delta (deletion, cell growth assay) PMID:37787768
- SPOM_SPAC1F5.03C: SPAC1F5.03cdelta (deletion, cell growth assay) PMID:37787768
- tsr401: tsr401delta (deletion, cell growth assay) PMID:37787768
- sap14: sap14delta (deletion, cell growth assay) PMID:37787768
- dph3: dph3delta (deletion, cell growth assay) PMID:37787768
- SPOM_SPAC1687.17C: SPAC1687.17cdelta (deletion, cell growth assay) PMID:37787768
- php3: php3delta (deletion, cell growth assay) PMID:34984977; php3delta (deletion, cell growth assay) PMID:37787768
- SPOM_SPCC1020.07: SPCC1020.07delta (deletion, cell growth assay) PMID:37787768
- win1: win1delta (deletion, cell growth assay) PMID:37787768
- ies6: ies6delta (deletion, cell growth assay) PMID:37787768
- coq8: coq8delta (deletion, cell growth assay) PMID:37787768
- rsv1: rsv1delta (deletion, cell growth assay) PMID:37787768
- poz1: poz1delta (deletion, cell growth assay) PMID:37787768
- pmr1: pmr1delta (deletion, cell growth assay) PMID:37787768
- vps36: vps36delta (deletion, cell growth assay) PMID:37787768
- ptp4: ptp4delta (deletion, cell growth assay) PMID:37787768
- ssa1: ssa1delta (deletion, cell growth assay) PMID:37787768
- smd3: smd3delta (deletion, cell growth assay) PMID:37787768
- ubp4: ubp4delta (deletion, cell growth assay) PMID:37787768
- elp2: elp2delta (deletion, cell growth assay) PMID:37787768
- trp1322: trp1322delta (deletion, cell growth assay) PMID:37787768
- pabp: pabpdelta (deletion, cell growth assay) PMID:37787768
- ank1: ank1delta (deletion, cell growth assay) PMID:34984977; ank1delta (deletion, cell growth assay) PMID:37787768
- hht2 (histone H3 h3.2): hht2delta (deletion, cell growth assay) PMID:37787768
- atp23: atp23delta (deletion, cell growth assay) PMID:37787768
- pho843: pho843delta (deletion, cell growth assay) PMID:37787768
- SPOM_SPBC359.01 (amino-acid permease): SPBC359.01delta (deletion, cell growth assay) PMID:37787768
- erp2: erp2delta (deletion, cell growth assay) PMID:37787768
- thi201: thi201delta (deletion, cell growth assay) PMID:37787768
- tip1: tip1delta (deletion, cell growth assay) PMID:37787768
- mug51: whr1delta (deletion, cell growth assay) PMID:37787768
- rad16: rad16delta (deletion, cell growth assay) PMID:37787768
- vps1: vps1delta (deletion, cell growth assay) PMID:37787768
- mrs2: mrs2delta (deletion, cell growth assay) PMID:37787768
- elp4: elp4delta (deletion, cell growth assay) PMID:37787768
- pcr1: pcr1delta (deletion, cell growth assay) PMID:37787768
- SPOM_SPBC12C2.03C: SPBC12C2.03cdelta (deletion, cell growth assay) PMID:37787768
- pre9: pre9delta (deletion, cell growth assay) PMID:37787768
- wis4: wis4delta (deletion, cell growth assay) PMID:37787768
- rad24: rad24delta (deletion, cell growth assay) PMID:37787768
- pfa3: pfa3delta (deletion, cell growth assay) PMID:37787768
- vps38: vps38delta (deletion, cell growth assay) PMID:37787768
- uap1: uap1delta (deletion, cell growth assay) PMID:37787768
- rhp7: rhp7delta (deletion, cell growth assay) PMID:37787768
- vps28: vps28delta (deletion, cell growth assay) PMID:37787768
- hem14: hem14delta (deletion, cell growth assay) PMID:37787768
- SPOM_SPBC1703.13C: mir1delta (deletion, cell growth assay) PMID:37787768
- sus1 (SAGA complex deubiquitinating submodule subunit, TREX complex subunit Sus1): sus1delta (deletion, cell growth assay) PMID:37787768
- rps602 (40S ribosomal protein eS6): rps602delta (deletion, cell growth assay) PMID:37787768
- dia4: dia4delta (deletion, cell growth assay) PMID:37787768
- SPOM_SPAPJ695.02: SPAPJ695.02delta (deletion, cell growth assay) PMID:37787768
- mss116 (ATP-dependent RNA helicase Mss116): mss116delta (deletion, cell growth assay) PMID:37787768
- spo9: spo9delta (deletion, cell growth assay) PMID:37787768
- sec28: sec28delta (deletion, cell growth assay) PMID:37787768
- tah18: tah18delta (deletion, cell growth assay) PMID:37787768
- pht1 (histone H2A.Z-like protein Pht1): pht1delta (deletion, cell viability assay) PMID:34984977; pht1delta (deletion, cell growth assay) PMID:37787768
- bzz1: bzz1delta (deletion, cell growth assay) PMID:37787768
- gef2 (RhoGEF Gef2): gef2delta (deletion, cell growth assay) PMID:37787768
- mss1: mss1delta (deletion, cell growth assay) PMID:37787768
- stc1: stc1delta (deletion, cell growth assay) PMID:37787768
- rpl3801: rpl3801delta (deletion, cell growth assay) PMID:37787768
- SPOM_SPAC1782.02C (uncharacterized protein): SPAC1782.02cdelta (deletion, cell growth assay) PMID:37787768
- brl2: brl2delta (deletion, cell growth assay) PMID:37787768
- ptc4: ptc4delta (deletion, cell growth assay) PMID:37787768
- rpl2402: rpl2402delta (deletion, cell growth assay) PMID:37787768
- tri1 (CAF1 family ribonuclease): tri1delta (deletion, cell growth assay) PMID:37787768
- mme1: mme1delta (deletion, cell growth assay) PMID:37787768
- SPOM_SPAC9.08C: SPAC9.08cdelta (deletion, cell growth assay) PMID:37787768
- cap1: cap1delta (deletion, cell growth assay) PMID:37787768
- efc25: efc25delta (deletion, cell growth assay) PMID:37787768
- SPOM_SPBC577.11: SPBC577.11delta (deletion, cell growth assay) PMID:37787768
- his2: his2delta (deletion, cell growth assay) PMID:37787768
- mus81: mus81delta (deletion, cell growth assay) PMID:37787768
- srs2 (UvrD subfamily ATP-dependent DNA helicase): srs2delta (deletion, cell growth assay) PMID:37787768
- spt6: spt6delta (deletion, cell growth assay) PMID:37787768
- dfg502: dfg502delta (deletion, cell growth assay) PMID:37787768
- coa3: coa3delta (deletion, cell growth assay) PMID:37787768
- SPOM_SPNCRNA.1670 (ncRNA): SPNCRNA.1670delta (deletion, cell growth assay) PMID:34984977
- mok13: mok13delta (deletion, cell growth assay) PMID:37787768
- fic1: fic1delta (deletion, cell growth assay) PMID:37787768
- rps2801 (40S ribosomal protein eS28): rps2801delta (deletion, cell growth assay) PMID:37787768
- ade3: ade3delta (deletion, cell growth assay) PMID:37787768
- SPOM_SPBC1604.03C: SPBC1604.03cdelta (deletion, cell growth assay) PMID:37787768
- ilv5: ilv5delta (deletion, cell growth assay) PMID:37787768
- saf5: saf5delta (deletion, cell growth assay) PMID:37787768
- sod2: sod2delta (deletion, cell growth assay) PMID:37787768
- rad2: rad2delta (deletion, cell growth assay) PMID:37787768
- ssn6: ssn6delta (deletion, cell growth assay) PMID:37787768
- SPOM_SPAC4H3.01: SPAC4H3.01delta (deletion, cell growth assay) PMID:37787768
- atd1: atd1delta (deletion, cell growth assay) PMID:37787768
- chr4: chr4delta (deletion, cell growth assay) PMID:37787768
- aip1 (actin cortical patch component Aip1): aip1delta (deletion, cell growth assay) PMID:37787768
- SPOM_SPAC1F7.10: SPAC1F7.10delta (deletion, cell growth assay) PMID:37787768
- lys2: lys2delta (deletion, cell growth assay) PMID:37787768
- SPOM_SPBC15D4.13C (ASCC1 family protein): SPBC15D4.13cdelta (deletion, cell growth assay) PMID:37787768
- doa10: doa10delta (deletion, cell growth assay) PMID:37787768
- pmc1: pmc1delta (deletion, cell growth assay) PMID:37787768
- amo1: amo1delta (deletion, cell growth assay) PMID:37787768
- rsv2: rsv2delta (deletion, cell growth assay) PMID:37787768
- mid1 (anillin-related medial ring protein Mid1): mid1delta (deletion, cell growth assay) PMID:37787768
- ure2: ure2delta (deletion, cell growth assay) PMID:37787768
- arg4: arg4delta (deletion, cell growth assay) PMID:37787768
- sec67: sec67delta (deletion, cell growth assay) PMID:37787768
- atg1801: atg1801delta (deletion, cell growth assay) PMID:37787768
- isp5: isp5delta (deletion, cell growth assay) PMID:37787768
- mhf1: mhf1delta (deletion, cell growth assay) PMID:37787768
- ppk15: ppk15delta (deletion, cell growth assay) PMID:37787768
- mde6: mde6delta (deletion, cell growth assay) PMID:34984977
- vps35: vps35delta (deletion, cell growth assay) PMID:37787768
- SPOM_SPBC1685.17: SPBC1685.17delta (deletion, cell growth assay) PMID:37787768
- rps3002 (40S ribosomal protein eS30): rps3002delta (deletion, cell growth assay) PMID:37787768
- clu1: clu1delta (deletion, cell growth assay) PMID:37787768
- tho5: tho5delta (deletion, cell growth assay) PMID:37787768
- mug137: mug137delta (deletion, cell growth assay) PMID:37787768
- SPOM_SPCC1450.12: SPCC1450.12delta (deletion, cell growth assay) PMID:37787768
- set3: set3delta (deletion, cell growth assay) PMID:37787768
- SPOM_SPCC417.11C: SPCC417.11cdelta (deletion, cell growth assay) PMID:37787768
- elp5: elp5delta (deletion, cell growth assay) PMID:37787768
- css1: css1delta (deletion, cell growth assay) PMID:37787768
- SPOM_SPAC607.02C: SPAC607.02cdelta (deletion, cell growth assay) PMID:37787768
- cdr1: cdr1delta (deletion, cell growth assay) PMID:37787768
- ctl1: ctl1delta (deletion, cell growth assay) PMID:37787768
- dss4: dss4delta (deletion, cell growth assay) PMID:37787768
- gyp51: gyp51delta (deletion, cell growth assay) PMID:37787768
- mug184: mug184delta (deletion, cell growth assay) PMID:37787768
- aim19: aim19delta (deletion, cell growth assay) PMID:37787768
- nup124: nup124delta (deletion, cell growth assay) PMID:37787768
- rps401: rps401delta (deletion, cell growth assay) PMID:37787768
- rhp41: rhp41delta (deletion, cell growth assay) PMID:37787768
- imp1: imp1delta (deletion, cell growth assay) PMID:37787768
- fsf1: fsf1delta (deletion, cell growth assay) PMID:37787768
- cig1: cig1delta (deletion, cell growth assay) PMID:37787768
- rpl1902 (60S ribosomal protein L19): rpl1902delta (deletion, cell growth assay) PMID:37787768
- sce3: sce3delta (deletion, cell viability assay) PMID:34984977
- sib2: sib2delta (deletion, cell growth assay) PMID:37787768
- cox5: cox5delta (deletion, cell growth assay) PMID:37787768
- cox12: cox12delta (deletion, cell growth assay) PMID:37787768
- pro1: pro1delta (deletion, cell growth assay) PMID:37787768
- agl1: agl1delta (deletion, cell growth assay) PMID:37787768
- ppr10: ppr10delta (deletion, cell growth assay) PMID:37787768
- coa2: coa2delta (deletion, cell growth assay) PMID:37787768
- spc1: spc1delta (deletion, cell growth assay) PMID:37787768
- wtf20: wtf20delta (deletion, cell growth assay) PMID:37787768
- bch1: bch1delta (deletion, cell growth assay) PMID:37787768
- rpl502: rpl502delta (deletion, cell growth assay) PMID:37787768
- pho7: pho7delta (deletion, cell growth assay) PMID:37787768
- SPOM_SPCC1620.12C: SPCC1620.12cdelta (deletion, cell growth assay) PMID:37787768
- klp5: klp5delta (deletion, cell growth assay) PMID:37787768
- mca1: mca1delta (deletion, cell growth assay) PMID:37787768
- SPOM_SPAC212.03: SPAC212.03delta (deletion, cell growth assay) PMID:37787768
- arg5: arg5delta (deletion, cell growth assay) PMID:37787768
- cys12 (cysteine synthase-like protein Cys12): cys12delta (deletion, cell growth assay) PMID:37787768
- upf1: upf1delta (deletion, cell growth assay) PMID:37787768
- rpl3601: rpl3601delta (deletion, cell growth assay) PMID:37787768
- klf1: klf1delta (deletion, cell growth assay) PMID:37787768
- acp1: acp1delta (deletion, cell growth assay) PMID:37787768
- thi2: thi2delta (deletion, cell growth assay) PMID:37787768
- sgp1: sgp1delta (deletion, cell growth assay) PMID:37787768
- vps71: vps71delta (deletion, cell growth assay) PMID:37787768
- rpl2001: rpl2001delta (deletion, cell growth assay) PMID:37787768
- SPOM_SPAC25B8.08: SPAC25B8.08delta (deletion, cell growth assay) PMID:37787768
- SPOM_SPAC27E2.03C: ola1delta (deletion, cell growth assay) PMID:37787768
- cyk3: cyk3delta (deletion, cell growth assay) PMID:37787768
- SPOM_SPBPB10D8.01: SPBPB10D8.01delta (deletion, cell growth assay) PMID:37787768
- nxt3: nxt3delta (deletion, cell growth assay) PMID:37787768
- ubp6: ubp6delta (deletion, cell growth assay) PMID:37787768
- mek1: mek1delta (deletion, cell growth assay) PMID:37787768
- SPOM_SPBC1348.07: SPBC1348.07delta (deletion, cell growth assay) PMID:37787768
- SPOM_SPBC2A9.02: SPBC2A9.02delta (deletion, cell growth assay) PMID:37787768
- SPOM_SPAC630.06C: sni445delta (deletion, cell growth assay) PMID:37787768
- iec1: iec1delta (deletion, cell growth assay) PMID:37787768
- hot13: hot13delta (deletion, cell growth assay) PMID:37787768
- SPOM_SPCC18.03: SPCC18.03delta (deletion, cell growth assay) PMID:37787768
- thi1: thi1delta (deletion, cell growth assay) PMID:37787768
- SPOM_SPCC191.01: SPCC191.01delta (deletion, cell growth assay) PMID:37787768
- ipk1: ipk1delta (deletion, cell growth assay) PMID:37787768
- ask1: ask1delta (deletion, cell growth assay) PMID:37787768
- SPOM_SPAC29B12.11C: SPAC29B12.11cdelta (deletion, cell growth assay) PMID:37787768
- rav1: rav1delta (deletion, cell growth assay) PMID:37787768
- ppk9 (serine/threonine protein kinase Ppk9): ppk9delta (deletion, cell growth assay) PMID:37787768
- vps68: vps68delta (deletion, cell growth assay) PMID:37787768
- rep2: rep2delta (deletion, cell growth assay) PMID:37787768
- csk1: csk1delta (deletion, cell growth assay) PMID:37787768
- opt3: opt3delta (deletion, cell growth assay) PMID:37787768
- pzh1: pzh1delta (deletion, cell growth assay) PMID:37787768
- rtf1 (RNA polymerase I termination factor Rtf1): rtf1delta (deletion, cell growth assay) PMID:37787768
- pan3: pan3delta (deletion, cell growth assay) PMID:37787768
- hus5: hus5delta (deletion, cell growth assay) PMID:37787768
- mrt4: mrt4delta (deletion, cell growth assay) PMID:37787768
- pdt1: pdt1delta (deletion, cell growth assay) PMID:37787768
- cyp9: cyp9delta (deletion, cell growth assay) PMID:37787768
- coq6: coq6delta (deletion, cell growth assay) PMID:37787768
- hip1 (histone chaperone Hip1): hip1delta (deletion, cell growth assay) PMID:37787768
- ssu72: ssu72delta (deletion, cell growth assay) PMID:37787768
- syt22: syt22delta (deletion, cell growth assay) PMID:37787768
- ptl3: ptl3delta (deletion, cell growth assay) PMID:37787768
- scd2: scd2delta (deletion, cell growth assay) PMID:37787768
- pud1: pud1delta (deletion, cell growth assay) PMID:37787768
- sul1: sul1delta (deletion, cell growth assay) PMID:37787768
- pof12 (F-box protein Pof12): pof12delta (deletion, cell growth assay) PMID:37787768
- pli1: pli1delta (deletion, cell growth assay) PMID:37787768
- lag1: lag1delta (deletion, cell growth assay) PMID:37787768
- ctp1: ctp1delta (deletion, cell growth assay) PMID:37787768
- vps55: vps55delta (deletion, cell growth assay) PMID:37787768
- SPOM_SPCC1840.07C: SPCC1840.07cdelta (deletion, cell growth assay) PMID:37787768
- chz1: chz1delta (deletion, cell growth assay) PMID:37787768
- ndk1 (nucleoside diphosphate kinase Ndk1): ndk1delta (deletion, cell growth assay) PMID:37787768
- egd2: egd2delta (deletion, cell growth assay) PMID:37787768
- hta1: hta1delta (deletion, cell growth assay) PMID:37787768
- tum1: tum1delta (deletion, cell growth assay) PMID:37787768
- cys2: cys2delta (deletion, cell growth assay) PMID:37787768
- dug1: dug1delta (deletion, cell growth assay) PMID:37787768
- snf5: snf5delta (deletion, cell growth assay) PMID:37787768
- ubp15: ubp15delta (deletion, cell growth assay) PMID:37787768
- ysa1: ysa1delta (deletion, cell growth assay) PMID:37787768
- gpa1: gpa1delta (deletion, cell growth assay) PMID:37787768
- SPOM_SPAC30C2.08: SPAC30C2.08delta (deletion, cell growth assay) PMID:37787768
- tho7: tho7delta (deletion, cell growth assay) PMID:37787768
- atp25: atp25delta (deletion, cell growth assay) PMID:37787768
- rpl4301: rpl4301delta (deletion, cell growth assay) PMID:37787768
- rho3 (Rho family GTPase Rho3): rho3delta (deletion, cell growth assay) PMID:37787768
- nmd5: nmd5delta (deletion, cell growth assay) PMID:37787768
- ppr1: ppr1delta (deletion, cell growth assay) PMID:37787768
- mmf2: mmf2delta (deletion, cell growth assay) PMID:37787768
- arb1: arb1delta (deletion, cell growth assay) PMID:37787768
- mub1: mub1delta (deletion, cell growth assay) PMID:37787768
- rad51: rad51delta (deletion, cell growth assay) PMID:37787768
- rps2201: rps2201delta (deletion, cell growth assay) PMID:37787768
- gcs1: gcs1delta (deletion, cell growth assay) PMID:37787768
- SPOM_SPAC9.02C: SPAC9.02cdelta (deletion, cell growth assay) PMID:37787768
- ppk6: ppk6delta (deletion, cell growth assay) PMID:37787768
- SPOM_SPAC1B3.15C: SPAC1B3.15cdelta (deletion, cell growth assay) PMID:37787768
- rpl1001: rpl1001delta (deletion, cell growth assay) PMID:37787768
- mso1: mso1delta (deletion, cell growth assay) PMID:37787768
- glm1: glm1delta (deletion, cell growth assay) PMID:37787768
- pdr16: pdr16delta (deletion, cell growth assay) PMID:37787768
- ubp8: ubp8delta (deletion, cell growth assay) PMID:37787768
- vps901: vps901delta (deletion, cell growth assay) PMID:37787768
- efr3: efr3delta (deletion, cell growth assay) PMID:37787768
- sal3: sal3delta (deletion, cell growth assay) PMID:37787768
- acl1: acl1delta (deletion, cell growth assay) PMID:37787768
- gls2: gls2delta (deletion, cell growth assay) PMID:37787768
- tho3: tho3delta (deletion, cell growth assay) PMID:37787768
- ura1: ura1delta (deletion, cell growth assay) PMID:37787768
- SPOM_SPAC1039.08 (serine acetyltransferase): soa1delta (deletion, cell growth assay) PMID:37787768
- lmb1: lmb1delta (deletion, cell growth assay) PMID:37787768
- coq12: coq12delta (deletion, cell growth assay) PMID:37787768
- rad55: rad55delta (deletion, cell growth assay) PMID:37787768
- lcp1: lcp1delta (deletion, cell growth assay) PMID:37787768
- gst4: gst4delta (deletion, cell growth assay) PMID:37787768
- rpp101: rpp101delta (deletion, cell growth assay) PMID:37787768
- gor1: gor1delta (deletion, cell growth assay) PMID:37787768
- mtx1: mtx1delta (deletion, cell growth assay) PMID:37787768
- SPOM_SPCC1259.16: SPCC1259.16delta (deletion, cell growth assay) PMID:37787768
- dot2: dot2delta (deletion, cell growth assay) PMID:37787768
- caa1: caa1delta (deletion, cell growth assay) PMID:37787768
- gor2: gor2delta (deletion, cell growth assay) PMID:37787768
- pom1: pom1delta (deletion, cell growth assay) PMID:37787768
- SPOM_SPAC56E4.03: SPAC56E4.03delta (deletion, cell growth assay) PMID:37787768
- alp14: alp14delta (deletion, cell growth assay) PMID:37787768
- trm61: trm61delta (deletion, cell growth assay) PMID:37787768
- dhm2 (protein dhm2): dhm2delta (deletion, cell growth assay) PMID:37787768
- elp3: elp3delta (deletion, cell growth assay) PMID:37787768
- cfh1 (chitin synthase regulatory factor-like Chr3): cfh1delta (deletion, cell growth assay) PMID:37787768
- ubr1: ubr1delta (deletion, cell growth assay) PMID:37787768
- cwf21: cwf21delta (deletion, cell growth assay) PMID:37787768
- dis2: dis2delta (deletion, cell growth assay) PMID:37787768
- png2: png2delta (deletion, cell growth assay) PMID:37787768
- rgp1: rgp1delta (deletion, cell growth assay) PMID:37787768
- str3: str3delta (deletion, cell growth assay) PMID:37787768
- mms19: mms19delta (deletion, cell growth assay) PMID:37787768
- sst6: sst6delta (deletion, cell growth assay) PMID:37787768
- snf30: snf30delta (deletion, cell growth assay) PMID:37787768
